Drugs and their targets in the Therapeutic Target Database (DSigDB)
Organism: Homo sapiens
Each line gives the genes, then the name.

multitarget of SLC6A4, DRD2; drug s of SLC6A4, DRD2; blocker of SLC6A4; antagonist of DRD2 -> CHEMBL131495
agonist of DRD2; drug s of DRD2 -> bromocriptine
antagonist of DRD2; drug s of DRD2 -> clozapine
agonist of DRD2; drug s of DRD2 -> Norprolac
drug s of DRD2 -> DCL001041
agonist of DRD2; drug s of DRD2 -> Quinagolide
agonist of DRD2; drug s of DRD2 -> Aripiprazole
agonist of DRD2; drug s of DRD2 -> cabergoline
drug s of DRD2 -> Sdz hdc 912
antagonist of DRD2; drug s of DRD2 -> Flupentixol
antagonist of DRD2; drug s of DRD2 -> Zuclopenthixol
antagonist of DRD2; drug s of DRD2 -> Domperidone Maleate
antagonist of DRD2; drug s of DRD2 -> Remoxipride
agonist of DRD2; drug s of DRD2 -> Dihydroergotamine mesylate
agonist of DRD2; drug s of DRD2 -> olanzapine
antagonist of DRD2; drug s of DRD2 -> sulpiride
antagonist of DRD2; drug s of DRD2 -> amisulpride
agonist of DRD2; drug s of DRD2 -> Aplindore fumarate
multitarget of DRD2, ADRB2; agonist of DRD2, ADRB2; drug s of DRD2, ADRB2 -> Telomestatin
agonist of DRD2; drug s of DRD2, CHRNA7, CHRFAM7A -> Ziprasidone
agonist of DRD2, CNR1; drug s of DRD2, CNR1 -> nemonapride
multitarget of DRD2, DRD3; agonist of DRD2, DRD3; drug s of DRD2, DRD3 -> pramipexole
agonist of DRD2, DRD3; drug s of DRD2, DRD3 -> S32504
multitarget of DRD2, DRD3; agonist of DRD2, DRD3; drug s of DRD2, DRD3 -> ropinirole
antagonist of CXCR2, DRD2, DRD3; multitarget of DRD2, DRD3; drug s of DRD2, DRD3 -> sb 225002
antagonist of DRD2, DRD3, HTR1A; multitarget of DRD2, DRD3, HTR1A; drug s of DRD2, DRD3, HTR1A -> PD 158771
antagonist of DRD2, DRD5, HTR2A; multitarget of DRD2, DRD5, HTR2A; drug s of DRD2, DRD5, HTR2A -> CHEMBL430798
multitarget of DRD2, DRD5, HTR2A; drug s of DRD2, DRD5, HTR2A -> AGN-PC-0MWA8A
multitarget of DRD2, HTR1A; agonist of DRD2, HTR1A; drug s of DRD2, HTR1A -> SDZ-MAR-327
multitarget of DRD2, HTR1A; agonist of DRD2, HTR1A; drug s of DRD2, HTR1A -> Bifeprunox
multitarget of DRD2, HTR1A; drug s of DRD2, HTR1A -> DCL001002
antagonist of DRD2, HTR1A; drug s of DRD2, HTR1A -> FLUPHENAZINE
multitarget of DRD2, HTR1A; agonist of DRD2, HTR1A; drug s of DRD2, HTR1A -> Adoprazine
antagonist of DRD2, HTR1A, CNR1; multitarget of DRD2, HTR1A, CNR1; drug s of DRD2, HTR1A, CNR1 -> UNII-O5CSC6WH1T
antagonist of DRD2, HTR1A, HTR2A; multitarget of DRD2, HTR1A, HTR2A; drug s of DRD2, HTR1A, HTR2A -> Abaperidone hydrochloride
antagonist of DRD2, HTR2A; multitarget of DRD2, HTR2A; drug s of DRD2, HTR2A -> AGN-PC-0MTSMH
antagonist of DRD2, HTR2A; multitarget of DRD2, HTR2A; drug s of DRD2, HTR2A -> Blonanserin
antagonist of DRD2, HTR2A; multitarget of DRD2, HTR2A; drug s of DRD2, HTR2A -> Stachyflin
antagonist of DRD2, HTR2A; multitarget of DRD2, HTR2A; drug s of DRD2, HTR2A -> Asenapine
antagonist of DRD2, HTR2A; multitarget of DRD2, HTR2A; drug s of DRD2, HTR2A -> Lurasidone HCl
